KDM2B (lysine demethylase 2B)
Homo sapiens, ChEA3 tissue library, prostate

Content: genes co-expressed with the factor in samples of this tissue

Co-expressed genes (300):
CHMP4BP1, RP5-875O13.7, TBC1D27P, SALL4P7, NPAS4, RP11-302B13.5, RP13-39P12.2, DUXA, RP11-1094M14.7, GPR12, EIF1AXP2, TUBBP2, RP11-1217F2.9, RP11-20I23.3, PAICSP4, ANKK1, NEK8, SPDYE22P, U91328.2, AL590762.11, KRT18P64, PRELID3A, RP11-385M4.3, FTH1P21, CH507-42P11.1,
MTND6P2, KRT89P, ZNF736P8Y, AC097533.1, RPL21P12, RSL24D1P1, ZNF99, RPL7AP14, KRT18P62, DBF4B, PNRC2P1, TASL, ERLN, IL6STP1, RP1-102E24.1, RHOQP2, SLC25A52, RP11-1099M24.7, RPL37P2, ITGB1BP2, AC115617.2, PCNT, CTC-281F24.5, ZNF75BP, CD300LF,
MTND4LP30, AC010522.1, AQP4, ABC13-47656900H15.1, RP11-235E17.2, RETN, LGALS2, RP11-403B2.3, CH17-125A10.1, FSD2, HINT3, FTLP3, PHKA1P1, TPMTP1, C10orf62, RP11-524L6.2, CELP, RP11-231C18.3, GTPBP3, CCDC134, ELL2P1, NDUFS7, IGSF9B, SLC51B, NPM1P14,
SERBP1P1, RPTOR, RP1-317E23.6, AC006449.1, AC006449.2, POLE, AC037459.4, MTA1, RP11-473P24.2, PUS1, WDR90, RHBDL3, GOLGA6L1, NCKAP5L, IL4I1, CCR10, RP11-157G21.2, AC009065.1, RAD51L3-RFFL, CTC-441N14.4, FCGR2A, DLG5, ZNF584, RP11-438J1.1, PRSS55,
MED28P7, LRRC56, ZNF696, SKIDA1, BRIP1, ZNF517, FCER2, RIPK3, SLC5A10, ZFYVE26, C11orf21, IGHEP2, ZGPAT, AP000866.1, CEP170P1, SLC38A6, POM121B, CTD-3092A11.1, RP11-638I8.1, TBXA2R, FOXO3B, SLC7A5P2, APBA2, FBRSL1, ZNF469,
BRF1, CYP2D7, LILRB2, AP5B1, PHRF1, RPL3P7, NOX4, TRPV1, AC091493.1, ZNF496, LRP5, AMBRA1, SMARCA4, TBC1D24, BAHCC1, SLX4, DHX30, DGKZ, HEATR4, AXIN1, DUSP8P5, POLR3A, KLHDC4, LRWD1, TRHDE,
RUNDC3A, AMH, VDAC1P10, HBZ, GPR132, CTD-3088G3.8, AC007875.2, HLA-DOB, HERC2, MPRIP, SLC24A4, SPINDOC, FKBP1C, TONSL, RHBDL1, GINS3, PTDSS2, SLC22A11, CEP250, DVL1, SRCIN1, FBXO31, RAB36, RP11-570P14.1, DDX51,
PACS2, FBXL19, ZBTB46, NOP56, UBTF, MYO1A, RBM19, ITGA2B, RLIMP1, FAM168A, ZNF71, ZNF865, CIT, GALNS, SNHG33, RAB11FIP3, CHRNB4, CH507-9B2.1, MGRN1, RPS6P20, RP11-266I3.1, DZANK1, CHAF1B, BRSK1, ZSCAN2,
SART1, MAP3K11, EIF5AP2, FBXO46, NOL9, EP400, CTDP1, SERINC4, CNIH2, ABCB9, DSCAML1, MNT, ADAMTS7P4, RP11-249L21.4, LMF1, INO80, RP11-514O12.4, STEEP1, CAPN15, CLDN9, DAND5, KDM2A, SETD1A, KIAA0586, PIGQ,
CORO7, ATAD3B, GATAD2A, NF2, PPP1R37, AC009487.6, SPATC1L, WDR24, DHX37, OBSCN, ENO1P4, TBC1D2B, RPL29P25, PKD1P6, E4F1, HES7, CTC1, CPA1, CCNY, CEP131, CCDC62, ATAD3A, CSKMT, EFCAB5, RP11-444E17.6,
B4GALNT4, RP11-690C23.4, QPCTL, PDE1B, ARHGAP42P4, MAGED4, EVI5L, ZFTA, FBF1, FUT8, NPM1P34, PLCXD1, ZC3H18, ZFHX2, CPT1C, HERC2P3, MLXIP, ABHD13, ZNF740, NCOR2, KY, HSPA2, UBE4B, ZWINT, TMEM145,
TELO2, CNGB1, TMEM120B, STX16-NPEPL1, ST3GAL2, ZNF512B, DHX34, CLIP2, UBE2V1P2, TENM4, MAP3K12, ZNF492, BRSK2, CH507-9B2.5, TSEN54, OGFR, DLG4, PROCA1, DPF2, SLC25A41, TBX6, ANKRD30B, FBRS, TMEM94, POLR1A
